Gene set: NCIH2291
Species: Homo sapiens
Database: Harmonizome dataset CCLE Cell Line Gene CNV Profiles
Description: disease: adenocarcinoma; non-small cell lung cancer (lung primary) (Cell Line Ontology, CLO_0008070)
Set type: cell line
Association: gene-cell line associations by copy number variation of gene across cell lines
Measurement: copy number variation by microarray

High copy number (38):
TSPEAR, KRTAP10-6, LLPH, TMBIM4, EREG, AGR2, AGR3, TARP, CCDC74A, LINC03124, CDRT15P3, RAB6D, CFC1, LINC01120, FAM168B, PLEKHB2, ARHGEF4, GPR148, AMER3, LOC440910, POTEE, CYP4F30P, MIR4784, LOC150776, LOC401010,
RAB36, BCR, MED15P9, CCDC74B, SMPD4, MZT2B, TUBA3E, PDZD2, FAR2P2, MZT2A, VMA22, IMP4, PTPN18

Low copy number (688):
SCEL, OAS3, NDUFAB1, KRAS, MIR4529, RNFT2, LINC00477, ZNF630, ZNF525, SSX6P, LOC400655, POFUT3, TBC1D9, BTBD3, ISM1-AS1, SEL1L2, NDUFAF5, ESF1, TASP1, CHGB, TRMT6, LRRN4, LOC643406, CRLS1, EPSTI1,
FKBP1A, SDCBP2, SDCBP2-AS1, FKBP1A-SDCBP2, NSFL1C, SIRPB2, RAD21L1, SIRPD, TMEM74B, FAM110A, TCF15, SRXN1, PCNA, PCNA-AS1, TMEM230, MIR103A2, MIR103B2, PANK2, LINC01433, ADRA1D, SPEF1, CENPB, ADISSP, PROKR2, GFRA4,
TGM6, SNORD119, SNRPB, ZNF343, SNORD57, MIR1292, SNORD110, SNORD56, SNORD86, SNORA51, NOP56, PCED1A, CPXM1, TMEM239, C20orf141, DDRGK1, SLC4A11, FASTKD5, UBOX5, UBOX5-AS1, AVP, OXT, GNRH2, MRPS26, SHLD1,
DEFB126, DEFB125, HSPA12B, ISM1, HAO1, BMP2, TMX4, SNAP25, LAMP5, ANKEF1, NKX2-2, MCM8, CST4, GPCPD1, NKX2-4, XRN2, CSTL1, CST2, CST8, CST13P, CST9, NXT1, CST3, C20orf202, PDYN,
LOC100289473, SIRPG, OTOR, SNRPB2, MIR3192, POLR3F, RBBP9, GGTLC1, SMIM26, SEC23B, SNPH, PSMF1, CSNK2A1, SLC23A2, PRND, PRNT, PRNP, RNF24, ADAM33, LZTS3, ITPA, VPS16, TRIB3, NRSN2, DEFB129,
DEFB128, RBCK1, DEFB132, ZCCHC3, C20orf96, LINC00658, TBC1D20, CST11, CST1, CST9L, MKKS, LOC339593, PAX1, GZF1, NAPB, CD93, LINC01432, LINC00656, SSTR4, THBD, KIZ, CST7, LINC00261, ACSS1, NAA20,
INSM1, NANP, VSX1, LOC284798, NINL, ENTPD6, FLJ33581, ZNF337, SIRPA, ATXN7, LINC00851, DZANK1, KAT14, PET117, ZNF133, LOC100270804, LINC00652, SLC52A3, MIR548AE2, CDC25B, AP5S1, SMOX, MGME1, OVOL2, SNORD17,
SNX5, DNAAF9, ATRN, TGM3, SIGLEC1, IDH3B, EBF4, TCF4, APMAP, SOX12, RNU6-78P, LIN54, JAG1, FERMT1, LOC284788, CRNKL1, GINS1, SCP2D1, N4BP2L1, ZAR1L, STARD13-AS, STK35, N4BP2L2-IT2, MICOS10P1, SHISA2,
C1QTNF9B, PCOTH, FRMD3, MAB21L1, CCNA1, SERTM1, RFXAP, EXOSC8, ALG5, HSPH1, RFC3, SCRT2, BFSP1, DSTN, MICU2, PPM1L, ZDHHC20, MRPL57, SKA3, SAP18, PSG5, POLR1D, PTPRA, GPR12, MTIF3,
RASL11A, SNORD102, SNORA27, RPL21, PAX5, MTMR6, TPTE2P6, AMER2, CPAP, PABPC3, RNF17, NUP58, FLRT3, GTF3A, SNAP25-AS1, FOXA2, SCP2D1-AS1, RIN2, RALGAPA2, MEDAG, PYGB, ABHD12, LINC00423, LOC100130264, PLCB4,
N4BP2L2, RNF6, PAK5, LINC00327, CCDC169, MIPEP, USPL1, IL17D, EEF1AKMT1, HMGB1, PCSK2, CDS2, BANF2, RRBP1, GSX1, TMC2, USP12, SLC46A3, CST5, POMP, BASP1P1, C1QTNF9, LOC339622, URAD, CDX2,
PDX1, KL, TEX26-AS1, LINC00398, DEFB127, SPATA13-AS1, CDK8, RXFP2, ANGPT4, POSTN, SOHLH2, SPART-AS1, CSNK1A1L, LINC00547, SPART, SUPT20H, XPO4, DTD1, RASSF2, UFM1, SACS, LINC00366, NHLRC3, MIR4305, LINC00332,
LINC00548, PROSER1, STOML3, KBTBD7, MTUS2-AS1, KBTBD6, MIR320D1, MIR2276, LINC00424, PAN3-AS1, MIR4499, D21S2088E, SLX4IP, CFAP61, LINC00297, RNU6-67P, RNU6-76P, MIR621, SPTLC3, MRPS31, FAM153B, LINC00544, LINC00426, UBL3, CCDC169-SOHLH2,
WASF3, RSPO4, OR7E37P, NAA16, TFDP1, MTRF1, GJB6, SUGT1P3, WBP4, ATP12A, KIF16B, LINC02249, PAK1IP1, SOX1, GJB2, PDS5B, SMAD9, MIR5006, VWA8-AS1, FAM216B, TFAP2C, AKAP11, FGF9, COG6, SGCG,
ELF1, ANKRD10, PRECSIT, TUBGCP3, TEX29, ATP5F1EP2, KATNAL1, SLC24A3, SLC25A15, PAN3, FOXO1, BRCA2, TNFSF11, MIR4741, RBBP8, ZMYM5, MCF2L-AS1, SPACA7, GJA3, LINC00571, CRYL1, ATP11AUN, SYNDIG1, LINC00457, SMIM2-IT1,
CHRFAM7A, IFT88, RGCC, F7, F10, BMP7, DCT, KCTD4, NUFIP1, LATS2, ZMYM2, LINC00330, TSC22D1-AS1, GTF2F2, NRAD1, SNORA31, TPT1, SLC25A30, COG3, SUGT1, HNRNPA1L2, TPT1-AS1, VWA8, PROZ, LAMP1,
CUL4A, ADPRHL1, RBM26, RBM26-AS1, MYCBP2-AS1, ALG11, UTP14C, MRPS31P5, NEK3, SERP2, TSC22D1, NEK5, TGDS, CCDC70, POU4F1, DHRS12, MIR4703, DLEU7-AS1, RNASEH2B-AS1, GPALPP1, PCDH17, C6orf52, MIR20A, MIR17, MIR19A,
MIR18A, MIR17HG, MIR92A1, MIR19B1, DCLK1, FLT3, MIR3665, SOX21, GPR180, LACC1, GPC6-AS2, TPTE2P5, THSD1, CNMD, MIR759, MIR2681, PCDH8, PCID2, DNAJC15, METTL21C, RAP2A, VPS36, BIVM-ERCC5, ERCC5, MIR548AS,
B3GLCT, CKAP2, TRPC4, ACOD1, TEX30, SIAH3, GRTP1, FBXL3, BTF3P11, DCUN1D2, LINC00331, MAVS, OBI1, WDFY2, RNASEH2B, OXGR1, LINC00359, IPO5, LRTM3, CBY2, LINC00379, LINC00410, DNAJC3, CCDC122, DIAPH3-AS2,
CTAGE10P, SUCLA2, MIR3613, LINC00552, KCNRG, SWINGN, SLAIN1, NUDT15, MED4-AS1, MED4, TRIM13, SPRYD7, MIR16-1, GPC5-AS1, GAS6-DT, MLNR, CDC16, UPF3A, LINC00460, CLN5, MIR4705, METTL21EP, TPP2, LINC00433, SLITRK5,
MIR4500, BIVM, POGLUT2, FLT1, LINC00563, KCTD12, FAM124A, SERPINE3, MIR5693, RUBCNL, ZC3H13, CPB2-AS1, CPB2, RMC1, NPC1, PSPC1, ATP7B, OLFM4, MBNL2, PCCA-AS1, LMO7DN, LINC00446, UCHL3, ITM2B, EBPL,
ARL11, LIG4, GRK1, COMMD6, ATP4B, DLEU7, GAS6-AS1, ERICH6B, MIR15A, CABYR, IRS2, PHF11, MYO16-AS1, SETDB2, GAS6, TEX26, CDADC1, ARGLU1-DT, ANKRD29, FGF14-AS2, SLC10A2, ARHGEF7, MIR622, MIR4306, LHFPL6,
INTS6, MIR4500HG, RIOK3, LINC00598, PARP4, TMTC4, LINC00353, EFNB2, ARGLU1, FRY, DZIP1, CABLES1, TTC39C, ABHD13, DIAPH3-AS1, KPNA3, NAXD, ST13P4, TMEM255B, MIR320C2, DLEU2, DLEU1, CHAMP1, SPATA13, LINC00443,
SOX5, FGF14-IT1, TNFSF13B, FKSG29, MIR623, LCP1, UGGT2, TMEM272, LAMA3, RNF113B, SLC9D1, ZIC2, ZIC5, CHRNA7, MYCBP2, LNX2, CTAGE11P, LINC00347, LINC00381, NDFIP2-AS1, NCSTN, CARS2, COL4A2-AS1, NBEA, LINC00654,
SLITRK6, RNU6-64P, UBAC2-AS1, LINC00559, MIR1297, RNU6-66P, RASA3, SPRY2, SLITRK1, MIR3170, TM9SF2, DIP2C, NDFIP2, SLC15A1, ESD, COPA, TBC1D4, CYSLTR2, IMPACT, HRH4, PCDH20, MIR3169, FNDC3A, OSBPL1A, PSG4,
LINC00351, PLCB1, GPR183, GPR18, FREM2, DIS3, TDRD3, SYK, LINC00343, RCBTB1, CACNA1C, MIR5007, UBAC2, RB1-DT, LINC00462, BORA, GGACT, MZT1, HS6ST3, SLC7A1, RNU6-69P, LOC284344, ATXN8OS, HTR2A, KLF5,
PIBF1, STK24, ATP11A, EDNRB, PCDH9-AS3, ITGBL1, OR7E156P, DOCK9, LINC00550, LRCH1, LINC00348, CAB39L, PCCA, DGKH, SLC35D4, DACH1, LINC00558, GUCY1B2, PCDH9-AS2, SS18, PSMA8, LMO7, SPACA5B, SPACA5, LOC729950,
RAB20, PRR20C, PRR20B, PRR20A, PRR20D, PRR20E, AQP4, PCAT18, TPTE2P1, KLHL1, RCBTB2, ENOX1, TAF4B
